microRNA set: AAGUGGA
Species: Homo sapiens
Database: miEAA, miRBase Seed family mature

microRNAs (1):
hsa-miR-12117
